Organism: Mus musculus
Source: Enrichr library Allen Brain Atlas
Set type: genes expressed above or below the brain average in a brain structure
Resource: http://www.brain-map.org/

Up-regulated or higher (301):
Abca8b, Abcc6, Abcg2, Abhd14b, Abhd5, Acvr2a, Adcy6, Adcy7, Agtr1a, Ahsg, Aldh18a1, Ankmy2, Antxr2, Arf6, Armc10, Armc7, Asb6, Atg10, Rad54l, Aup1, Aurkb, Avp, Axl, Bambi, Bcat2,
Bcl9l, Bdh2, Btg3, C17ORF50, C19ORF25, C1ORF177, Camk2d, Carm1, Cav1, Ccdc59, Ccnb1, Ccnb3, Ccrl2, Cd247, Cdc42ep5, Cdh16, Cdh4, Cdh7, Cdhr1, Cdo1, Cdrt4, Cenatac, Cenpn, Cer1, Cetn3,
Chchd6, Cldn10, Cmpk1, Cmtm4, Cnot1, Col23a1, Col5a2, Cops8, Cox16, Cpa3, Crb1, Crim1, Crisp2, Crtc2, Cuzd1, Cxcl13, CYP3A7, Dach1, Dennd10, Dlg5, Dmbt1, Crp, Dmwd, Dnajb11, Dppa2, E2f4,
Ears2, Ecel1, Eif2b2, Eif3b, Eif4a3, Eif4enif1, Eml6, Entr1, Epha6, Erlec1, Erlin1, Fam181b, Fance, Fem1a, Fgf4, Filip1, Fjx1, Fndc7, Foxb1, Foxj3, Fyco1, Fzd3, Gcc2, Gins3, Gmip,
Gnb1l, Gpr85, Gprc6a, Gps2, Grhl1, Grxcr2, Gspt2, Gtf2a2, Gtf2h1, Gtf2h4, Haus8, Hax1, Ppox, Hinfp, HIST1H2BI, Hlcs, Hps1, Hsd17b10, Hsd3b1, Hsd3b7, Hyal3, Igbp1, Ikzf1, Il25, Il2rg,
Ilkap, Kcnc4, Kcne4, Kcnv2, Kctd4, Kctd6, Kif18a, Klk12, Kng1, Kprp, Kremen2, Lenep, Lhx2, Lim2, Lman2l, Lrrc42, Lsm12, Ltk, Lypd1, Mapkapk2, Marcksl1, Matn1, Mcm4, Me2, Meig1,
Meltf, Mep1a, Met, Mip, Moxd1, Mrgprx2, Mrpl27, Mrps31, Mtfp1, Myh11, Myo1h, N4bp2l1, Nanp, Ndufv3, Nfu1, Nkain2, Nle1, Nlrp5, Nme8, Nmt2, Nol11, Nr2f1, Nucb2, Nuf2, Nup43,
Otof, Otulinl, Oxtr, Pak3, Parp14, Pax9, Pbld1, Pde6a, Pde9a, Pdk1, Phf23, Pkhd1, Pkia, Pkig, Plac1, Plcz1, Plxnc1, Podnl1, Pofut4, Poglut2, Polr2k, Pou2af1, Ppm1g, Ppm1j, Ppp1r7,
Ppp2ca, Prkcz, Proc, Prr15l, Pth2r, Ptpn1, Ptpn6, Ptrh2, Ptx3, Pum1, Pxn, Rab27a, Ralgps2, Rapgef4, Rcc1l, Rexo2, Rhbdf2, Rnf121, Rnf130, Rnpepl1, Rprm, Rps7, Rxrg, Saa1, Sdcbp2,
Selenok, Serp2, Shmt1, Shmt2, Six1, Slc15a1, Slc16a14, SLC22A24, Slc25a22, Slc25a32, Slc25a35, Slc26a2, Slc2a10, Slc2a3, Slc43a1, Slc44a3, Slc44a4, Smoc1, Smpd4, Smpdl3b, Snip1, Spatc1, Spryd4, Sptlc1, Ssr3,
Sstr1, Stc1, Stn1, Tada2a, Tap2, Tasp1, Tceal9, Tek, Terf2ip, Thap1, Tm4sf4, Tmc6, Tmem218, Tmlhe, Tnfaip3, Tnfsf4, Tram2, Trh, Trhr, Trim24, Trim25, Trmt5, Trpc7, Tsga10ip, Twsg1,
Ube2a, Ucp2, Unc119, Unc5d, Uncx, Usp16, Vil1, Vrk2, Wdr13, Wipf1, Wnt1, Wnt3a, Wwp2, Xkr8, Xpo7, Xrcc6, Yap1, Yipf5, Ypel1, Zbtb35, Zdhhc6, ZNF226, ZNF627, Zswim3, Zxdc

Down-regulated or lower (300):
Aatk, Acsl3, Actr1a, Adamtsl3, Adgrg1, Adipor2, Agbl2, Aldh2, Aldoa, Alms1, Ankrd44, Antkmt, Anxa5, Arfgef2, Arhgef10l, Arhgef15, Aspa, Atic, Atp1a2, Atp1b3, B3galnt2, Bbx, Brd1, Bsdc1, C12ORF65,
C14ORF166, C14ORF93, C16ORF13, C1galt1c1, C2ORF44, C9orf72, Ca2, Cadps, Carmil1, Ccdc116, Ccdc120, Ccdc97, Ccl17, Ccnl1, Cd300lg, Cd82, Cdk5, Cdr2l, Chaf1b, Chat, Chchd1, Chchd10, Chchd3, Cib3, Ckap5,
CLCA4, Cldn11, Cldn22, Clic4, Cnn3, Col27a1, Copa, Cops3, Cops5, Coro6, Cox5a, Cpeb2, Cryab, Csf1, Daam1, Dbx1, Dcaf8, Ddit3, Ddr1, Dip2b, Dmac2l, Dnajc11, Dnhd1, Drc2, Dyrk1b,
Edil3, Eif4a2, Emb, Endog, Eno2, Enpep, Entrep1, Eogt, Ephb1, Ergic2, Esrrg, Exog, Eya4, Ezh2, Fa2h, Fam170a, Fam53c, Fbxl17, Fbxo3, Fbxo33, Fgf18, Fkbp4, Flt3, Fmnl3, Fn3k,
Fnbp1, Fnip2, Foxj1, Fsd1, Fto, Fut4, Gab1, Gatm, Gfra3, Ghitm, Gnb3, Golim4, Gpm6a, Gpr179, Gpr37l1, Gpx2, Gpx4, Gramd2b, Grm6, Gsn, Gtpbp4, Haus6, Hdx, Helq, Hexim2,
Hjurp, Hpf1, Hsp90b1, Hspa8, Iah1, Icmt, Idh3b, Immt, Inpp5a, Iqsec1, Itfg2, Jam2, Jam3, Jrkl, Kcna2, Kcnj10, Kctd3, KIAA0930, Kif13a, Kif5a, Kifc3, Klc4, Klhdc8a, Klhl17, Klhl9,
Klk6, Lamtor2, Larp4, Lgi3, Llgl1, LOC101929469, Lpar1, Lpin1, Lrrc10b, Lrrc8c, Ltc4s, Lypla1, Map2k6, Map4k2, Mcam, Mlph, Mobp, Mog, Mrps11, Mag, Myo1d, Nde1, Ndrg1, Ndufb5, Nfasc,
Nfatc2, Nfatc3, Nmral1, Nod1, Npc1, Nr0b2, Nr1d2, Nsmaf, Nudcd1, Nup210, Nus1, Oat, Ociad1, Ogdhl, Onecut1, Opalin, P2rx5, Paqr8, Pcdhb15, Pcgf2, Pfdn5, Phactr4, Phgdh, Phlpp1, Pi4k2a,
Pla2g1b, Plaat1, Plbd2, Plcb4, Plcl1, Plekhg3, Plekhh1, Plp1, Plxnb3, Pnn, Pnpla6, Pola1, Ppp1r14a, Ppp1r3f, Ppp2r3a, Pptc7, Mbp, Prom1, Psat1, Ptchd1, Pter, Ptgds, Ptgfrn, Ptprm, Pusl1,
Qdpr, Rad50, Rasa4, Rdh14, Rgs5, Ring1, Rnf13, Rprd1b, RPS4Y1, Rrp1b, Rufy2, Scn1a, Selenop, Sema7a, Septin4, Septin7, Sf3b2, Sgk1, Sik3, Sirt2, Slc12a2, Slc15a4, Slc16a1, Slc25a39, Slc27a2,
Slc28a3, Slc35a5, Slc38a2, Slc7a10, Snx19, Snx9, Sod1, Sorbs3, Sox13, Spesp1, Stag2, Stard5, Stip1, Stxbp3, Suclg1, Tbc1d15, Tcirg1, Tektl1, Thy1, Tinf2, Tjp3, Tlcd3b, Tmt1a, Tom1l2, Top3a,
TRIM6-TRIM34, Trim66, Tsga10, Tspan11, Tspan17, Tspan2, Ttyh2, Tubb2b, Txndc17, Uckl1, Ugcg, Ugt8a, Unc5b, Urod, UTP14C, Vamp1, Vegfb, Veph1, Wscd1, Zbtb1, Zdhhc9, Zfp1, Zfp689, Zfp91, Zmynd19

Gene set: superficial stratum of the VAP
